Organism: Mus musculus
Source: MSigDB 2026.2.Mm, GO biological process

Members (634):
Gapdhrt2, Gpd1, Fancd2os, Pex2, Oat, Acot7, Tecrl, Edn1, Srr, Paqr3, Asl, Ces1e, Hoga1, Itpka, Ndufab1, Sirt7, G6pc3, Glul, Olah, Kyat3, Acsbg2, Acer3, Gpihbp1, Apoc3, Hmgcll1,
Lhcgr, Pah, Sptssa, Mst1, Erlin2, Otc, Atf3, Npy1r, Dkkl1, Agxt, Pgp, Pgk1, Alox8, Acly, Sptlc3, Thtpa, Asah1, Tpi1, Plaa, Tmem135, Gstm1, Tox4, Fasn, Coq6, Aldh1a2,
Fads2, Got1l1, Avpr1b, Egr1, Sqle, Acsbg1, Pcbd2, Ehhadh, Nans, Coq7, Mid1ip1, Pgd, Cad, Armc5, Prps1l3, Eif6, Qdpr, Sec14l2, Atf4, Amacr, Gfi1, Spp1, Hsd17b4, Rdh8, Acsm1,
Errfi1, Gad2, Avp, Abcd2, Sirt1, Pla2g1b, Creb1, Pdk4, Ceacam1, Ctdspl2, Ass1, Impa2, Fabp1, Bglap, Rdh9, Bhmt, Arrb1, Elovl1, Apoa4, Cop1, Got2, Ces1g, Gpt2, Plek, Aldoa,
Akr1b1, Cyp2r1, Fads1, Plcd1, H6pd, Ptges3, Ephx1, Anxa1, Fdxr, Acsf3, Gamt, Dpyd, Gstm2, Gad1, Wdr5, Bcat2, Bdh1, Scd3, Coq8a, Idi2, Nln, Ebp, Pnpla8, Cyp7b1, Cyp39a1,
Uros, Gpd2, Atp2b4, Bmp6, Prmt3, Mup1, Elovl3, Ubr4, Nr0b1, Fdft1, Fads2b, Pltp, Dhrs3, Abcc1, Pgam2, Gpi1, Mthfd1l, Ptafr, Snai2, Srebf1, Cacna1h, Rdh10, Aldh1a7, Plcg1, Ptges3l,
Bglap2, Pfkfb2, Myh9, Wdtc1, Nnmt, Klhl25, Aldob, Elovl5, Gapdhrt, Ep300, Gck, Ggt5, Nr1d1, Rgn, Aldh8a1, Coq4, Ppip5k1, Mdh1, Folh1, Ntsr1, Hmgcs1, Ppara, Pnp, Shmt2, Sphk2,
Coq9, Clcn2, Mup11, Hnf1a, Lbr, Ndufa9, Nit2, Upb1, Sco1, Pla2g3, Ppp4r3a, Star, Fzr1, Mapk9, Pgk2, Acsm4, Rbp4, Myo5a, Foxo1, Serpina12, Abat, Cyp2c67, Grk2, Mtrr, Fads3,
Mthfd2, Gapdh, Acsm2, Cyp2c69, Idi1, Gprc6a, Acox1, Hacd2, Prkaca, Gnmt, Gpt, Prxl2b, Fdps, Hsd17b1, Kat2a, Fcer1a, Mas1, Clk2, Acot8, Vkorc1, Sardh, Car5a, Angptl4, Adck2, Avpr1a,
Cacna1a, Adcyap1r1, Apoa1, Ogt, Ptgs1, Nt5e, Lpcat3, Ido1, Carns1, Ppip5k2, Cln3, Alox15, Dab2, Apoe, Inhba, Itpkc, P2ry6, Psat1, Sptlc2, Sptlc1, Kat2b, Pecr, Sephs1, Apoa5, Pck1,
Slc35b4, Rfk, Adss1, Adk, Hacd4, Pnliprp2, Ch25h, Arv1, Sirt2, Aqp8, Tnf, Nr1h3, Kdm3a, Pycr1, Scd2, Acer1, Scd1, Hsd17b7, Coq5, Me3, Decr2, Alox12, Pck2, Dhcr7, Slc19a3,
Adal, Acmsd, Hsd17b8, Pla2g4f, Lipt2, Daglb, Prkg1, Acat2, Pgm2, Apoc1, Acaa1a, Insig1, Stard4, Hnf4a, Prkag2, Acsm5, Pfkfb1, Cyp17a1, Aspa, Nme1, Kif12, Pts, Cth, Cda, Ptges2,
Ptges, Cyp1a1, Syk, Hacd3, Ada, Abca2, Dhcr24, Abcg4, Sc5d, Gstp1, Cmtm2a, Il1b, Ces1a, Noxred1, Rdh19, Sptssb, Ggcx, Pdss2, Gip, Pdxk, Dcaf5, Slc25a19, Cyp2c65, Mthfd1, Hpgds,
Pla2g5, Cyp24a1, Zfp692, Lipa, Cyp4a12b, Pfkfb4, Nanp, Coq3, Lipg, Baat, Hprt1, Erfe, Cyp4a29, Aprt, Mgst2, Aldh1a3, Pla2g4a, Fgfr4, Coq2, Dapl1, Cbs, Apoc2, Hif1a, Cdk1, Dhfr,
Acox2, Gne, Sphk1, Dpys, Fbp2, Agxt2, Kmo, Erlin1, Acss1, G6pd2, Crtc2, G6pc1, Mbtps1, Supt20, Hsd3b1, Cyp2c40, Fbp1, Scd4, Apob, Prkag1, Bhmt2, Rbp1, Ighe, Ip6k1, Dgkq,
Cyp51, Bmp2, Dkk3, Ptgis, Ugdh, Abhd2, Gnai1, Acsl3, Tcf7l2, Srebf2, Adipoq, Per2, Cyp27a1, Ifng, Cyp27b1, Elovl6, Cyp8b1, Abcg1, Pibf1, Tm7sf2, Agk, Ceacam2, Atcay, Dhrs9, Arpp19,
Kynu, Acsm3, Cd244a, Dhdds, Dao, Cyp4a10, Prps1, Ppargc1a, Mtr, Rtn4ip1, Gstm7, Spr, Acadm, Mlxipl, Tk1, Cyp19a1, Ak1, Slc27a2, Cyp2c66, Obp2a, Eno2, Gpr146, Snai1, Agt, Hmgcr,
Pycr2, Mgst3, Abcd1, Brca1, Abhd3, Cyp4a30b, Pou1f1, Sesn2, Slc37a4, Psph, Pla2g10, Abcd3, Lipc, Tecr, Ubiad1, Qng1, G6pdx, Lep, Dctd, Pth1r, Hmgcs2, Gabrb3, Alox5ap, Aldoc, Qki,
Hsd17b12, Ippk, Gcg, Pth, Akr1d1, C1qtnf3, Acsl4, Rest, Cry1, Elovl2, Got1, Tpk1, Hao1, P2ry1, Prg3, Pcx, Mlycd, Elovl7, Mup2, Hsd17b10, Fdx2, Phgdh, Cyp4a14, Mvd, Pnlip,
Il6, Pnpo, Chst15, Pycr3, Nme2, Cftr, Snca, Fgf1, Aldh1a1, Acadvl, Chlsn, Ggt1, Ip6k3, Pnliprp1, Abcg2, Acaa1b, Cyp3a13, Oprm1, Cyp2c68, Aldh18a1, Ptgs2, Mup5, Sord, Ipmk, Usp7,
Sigmar1, Hacd1, Stk11, Rdh16, Lias, Shmt1, Srd5a2, Isyna1, Acacb, Akt1, Impa1, Asns, Coq8b, Ppp4r3b, Gulo, Slc27a5, Mif, Pptc7, Mthfr, Mup4, Lta4h, Edn2, Fgf15, Cyp21a1, Lpgat1,
Wnt4, Ddb1, Alox5, Lss, Nfkb1, Gm6993, Malrd1, Mup3, Ptgds, Faxdc2, Gsto1, Mvk, Ces1f, Trib3, Alox12b, Lpl, Hsd17b3, Mdh2, Rdh1, Slc25a13, Oxsm, Ranbp2, Sirt5, Acer2, Scp2,
Gch1, Ltc4s, Camp, Gstp2, Plp1, Cyp4a12a, Nags, Cyp2c23, Ptpn2, Gls, Scap, Sirt6, Npc1l1, Nsdhl, Nr3c1, Lepr, Gstm4, Pdss1, Gnpda1, Dtymk, Elovl4, Pcbd1, Aloxe3, Sephs2, Nr1h2,
Hmgcl, Cyp4a31, Asah2, Prox1, Slc19a2, Mcat, Acss2, Dnph1, Plcg2, Aox1, Cyp11b2, Cyp2c54, Slc39a14, Rdh16f2, Park7, Cyp7a1, Cthrc1, Bmp5, Tbxas1, G6pc2, Sds, Prkag3, Akr1a1, Mtcl2, Stard3,
Cyp11b1, Acadl, Itpkb, Pmvk, Marchf6, Cyp4a32, Cd74, Acsl1, Slc45a3, Slc25a10, Cbr4, Slc25a11, Gstp3, Acaca, Fabp5, Pgam1, Insig2, Msmo1, Pdk2, Dgat2, C1qtnf12, Haao, Gba1, Gatm, Kpnb1,
Pklr, Ip6k2, Sik1, Xpc, Mapk1, Gper1, Mbtps2, Htt, Eno1

Gene set: GOBP_SMALL_MOLECULE_BIOSYNTHETIC_PROCESS
small molecule biosynthetic process
Exact source: GO:0044283
